Organism: Homo sapiens
Source: Harmonizome dataset GO Biological Process Annotations 2025
Set type: biological process
Association: gene-biological process associations from curated gene annotations
Measurement: association by literature curation

Genes (31):
ATP13A2, CYRIB, EP300, GOLPH3, INF2, LRRK2, MAPT, MARCHF5, MGARP, MIEF2, MTCH2, MUL1, MYO19, OMA1, PARL, PDE2A, PID1, PINK1, PISD, PLSCR3, PRKN, PRMT6, RAP1GDS1, RHOT1, SIRT7,
SLC30A9, SQSTM1, STAT2, STOX1, TMEM102, VPS35

Set: regulation of mitochondrion organization
Any process that modulates the frequency, rate or extent of a process involved in the formation, arrangement of constituent parts, or disassembly of a mitochondrion. (Gene Ontology, GO_0010821)
Link: http://amigo.geneontology.org/amigo/term/GO:0010821
